extended life span WBPhenotype:0000061
Caenorhabditis elegans, WormEnrichr library RNAi Phenotypes WormBase 2018

Set type: genes associated with a phenotype

Genes (584):
mcm-2 sos-1 C47E12.2 fat-4 cdh-12 gpd-3 prp-40 R08E3.3 lsm-4 enu-3.6 F21D5.4 vit-5 slc-36.1 pdhk-2 kgb-1 rpl-17 prx-11 tsg-101 rbr-2 egl-15 asg-2 F13B6.1 ZC132.11 drr-1 rpa-1
Y71H2AM.1 dod-23 his-4 rps-29 his-45 vha-6 nhr-14 fzy-1 set-21 col-93 T08B2.4 H04D03.6 hif-1 sftd-3 B0280.9 atp-3 F53H1.3 ucr-1 rars-1 let-23 Y71H2AM.25 slc-25A42 H06H21.8 pxmp-4 spe-26
rpl-19 bug-1 cct-1 ndus-8 rpl-3 C32H11.11 idh-1 aass-1 Y54G9A.7 atp-1 ptr-4 rps-27 his-2 max-2 F53F4.11 srw-20 eat-3 maoc-1 spe-5 pigb-1 madd-2 pghm-1 par-1 wts-1 cnc-5
B0250.5 eif-2beta amt-2 gldi-9 sid-2 mes-4 rpl-9 ero-1 Y69A2AR.19 npa-1 T05A1.5 egl-30 W09H1.4 Y82E9BR.22 C09B7.2 tbb-2 mrpl-50 ada-2 pyc-1 mans-1 phb-2 ZK686.2 vit-3 gei-15 ril-2
cox-5B F42A6.1 phb-1 akap-1 B0511.6 aco-2 rpl-10L spn-4 age-1 Y53G8AR.8 eif-3.B rpl-7 xdh-1 nuo-4 daf-15 pat-6 C08F8.2 dpl-1 inf-1 nuo-2 W05F2.8 lsd-1 prp-38 mrp-5 evl-20
K12H4.5 C16C10.1 drr-2 dars-1 aat-8 ife-2 snrp-3 dlst-1 ndua-5 pos-1 eef-1A.1 nuo-1 cnt-1 hpd-1 his-55 rpl-6 yars-2 vhl-1 sca-1 pold-1 dld-1 pod-1 inx-14 set-2 hpo-19
clec-227 tes-1 cox-6B Y39F10C.1 cdk-1 cnk-1 col-94 nhr-71 gdh-1 lam-2 col-92 ZC132.3 mcm-7 gpd-1 frh-1 ptp-3 sams-5 ced-3 eef-1B.1 rpl-28 cyc-2.1 enu-3.5 ddl-2 Y53F4B.23 gtf-2H1
prdh-1 lias-1 Y45F10D.7 ZK1127.5 K08D8.5 dlat-1 dylt-1 mrps-33 aak-2 gex-5 K07H8.8 clec-186 nhr-23 egl-9 hrpa-1 sod-3 wdr-5.1 mrpl-1 F49C12.9 his-25 max-1 rps-26 B0546.3 rsks-1 utx-1
C27B7.7 ubh-4 mecr-1 his-9 lip-1 crn-5 sinh-1 rpl-34 epc-1 skpo-3 F19B6.1 Y39A3CL.4 C33F10.12 npp-10 nrx-1 elt-6 hpl-2 eif-2Bdelta Y71H2AR.2 prx-13 cfim-1 rpl-7A htp-3 aipr-1 nobh-1
F57B9.3 osm-3 par-5 cul-5 nog-1 akt-2 elt-3 B0261.6 enu-3.2 rps-11 erm-1 sru-17 rps-6 hmg-4 F48E8.3 asm-3 F21D5.5 mrps-9 icd-2 unc-62 pha-4 rpl-31 gop-3 R10H10.7 sel-5
srg-53 asb-1 alh-4 C42C1.3 gop-2 rpc-2 fat-2 ints-6 his-42 gla-3 acs-5 srlf-4 idha-1 ndab-1 abtm-1 ral-1 drp-1 inx-9 ash-2 gid-1 cyc-1 srw-99 his-37 scl-8 ttr-5
rab-10 ddl-1 atp-2 cct-8 rps-3 F40F8.11 fahd-1 mrpl-16 rpl-30 cwp-4 rps-14 F55B11.5 pup-2 iars-1 F09F7.5 rps-15 egl-45 unc-78 tald-1 hmg-3 wdr-23 C35A11.3 mes-2 ifg-1 pgl-3
C47D12.2 lpd-9 ndub-3 zyg-11 iff-1 cacn-1 qars-1 jhdm-1 glb-4 atp-5 ant-1.3 nhr-25 tpa-1 rsr-1 vit-4 mom-2 C38D4.10 ttr-1 eif-3.F pat-4 gpi-1 rps-20 symk-1 scrm-8 B0261.5
T06G6.4 pgl-2 gpd-4 Y73B3A.1 rsp-8 rnf-5 ndub-10 atp-4 rplp-0 spv-1 cyn-7 lin-40 C03H5.3 mak-2 nduf-2.2 nuo-5 akt-1 slcf-1 pgl-1 ril-1 cox-6A ogdh-1 Y75B8A.13 Y71H2AM.20 mlk-1
cki-1 laat-1 rict-1 ddl-3 flcn-1 hach-1 his-13 inx-8 cul-6 apr-1 sas-5 tceb-3 gcy-29 fkb-6 ubc-6 ins-18 xpf-1 eif-3.D ndub-7 nrfl-1 mtch-1 emb-27 F26A3.4 hlh-6 C08A9.3
eat-2 eif-3.E tag-322 sem-5 srw-100 set-26 chn-1 R11D1.13 eif-1 Y82E9BR.14 ula-1 orc-2 rpl-10a T28D6.4 F54D5.5 ipgm-1 icl-1 Y57G11C.1147 Y22D7AL.10 rpl-23 rnr-2 Y47G6A.15 T20B12.7 cyp-33E2 daf-2
prx-5 aph-2 utp-11 rps-9 pptr-1 athp-2 rfc-1 rha-2 rrp-8 aps-1 mccc-2 hrpk-1 his-63 ins-39 K10B4.3 rps-8 dsh-2 ftn-1 ctsa-3.2 srlf-5 aka-1 mdh-2 enol-1 rps-21 ccm-3
Y46E12A.3 trd-1 mai-1 ant-1.4 mfsd-8.3 cct-2 R07H5.11 tkt-1 letm-1 sam-4 asb-2 cct-4 C50D2.2 kars-1 ent-5 F35D2.3 acn-1 lbp-6 C36H8.1 eef-2 grl-19 W03G1.5 eif-1.A mars-1 mel-28
cox-5A gid-7 hsp-110 nhr-154 cep-1 nsun-1 D1054.8 cox-6C cyd-1 ant-1.1 T20B12.3 egl-8 F13G3.10 enu-3.4 rack-1 T23D8.3 rps-5 eif-3.G glct-6 str-2 isp-1 Y53G8AL.3 abce-1 C26B2.2 tba-7
his-59 spt-4 F56D5.5 T05F1.8 set-15 sams-1 cutl-28 gpd-2 nas-38 fat-3 scrm-5 srrt-1 csn-5 wah-1 egl-18 set-9 rps-15A rps-23 let-630 cec-3 unc-52 F01G4.6 sgk-1 glp-1 vtip-1
enu-3.3 mrpl-47 jmjd-2 ykt-6 xrn-1 T28A8.6 tbp-1 nuo-3 sru-16 acs-4 rbbp-5 daf-28 nduf-9 cox-4 nhx-2 eor-2 enu-3.1 ftt-2 eef-1A.2 let-363 ins-7 ceh-18 tba-5 tufm-1 ndub-6
lonp-1 mrpl-46 T02H6.11 mrpl-12 egl-3 cpna-3 crn-3 F21D5.6 F02D10.6 pdcd-2 T16G12.3 rpl-4 spg-7 rpsa-1 cct-6 rps-16 snr-5 Y75B8A.33 Y55H10A.2 vhp-1 srlf-6 div-1 nduc-2 rpb-8 F23F1.6
egl-27 cchl-1 sart-3 cpn-3 sir-2.1 his-49 irg-6 rps-10 F49F1.12 Y39F10C.3 tbce-1 unc-83 cld-1 dpy-22 prel-3 pab-1 elo-2 cox-7C dnj-12 Y92H12BL.1 skn-1 ptr-24 T05H4.4 rml-1 gut-2
dnj-19 lin-5 Y43F8B.12 tsr-2 kgb-2 daf-16 C46G7.2 pfn-2 rps-12
